Organism: Homo sapiens
Source: DSigDB
Evidence: ChEMBL activity

Targets (2):
- ATAD5 (ATPase family AAA domain containing 5): Potency 23099.9 nM
- NFE2L2 (NFE2 like bZIP transcription factor 2): Potency 23109.3 nM

Compound: JNJ 1661010
